# signal recognition particle

Organism: Nakaseomyces glabratus CBS 138
Source: Gene Ontology annotations
Aspect: cellular component
Evidence codes: IEA electronic annotation

A complex of protein and RNA which facilitates translocation of proteins across membranes.

Genes annotated directly: part of, IEA (4):
CAGL0E05742g, CAGL0J06578g, CAGL0K07986g, CAGL0L07150g

Identifier: GO:0048500
Parent terms: is a ribonucleoprotein complex; part of cytoplasm
